# SEC23IP

Organism: Homo sapiens
Source: miEAA, NPInter mature

microRNAs (37):
hsa-miR-10b-3p, hsa-miR-1224-3p, hsa-miR-1290, hsa-miR-149-3p, hsa-miR-151a-3p, hsa-miR-151b, hsa-miR-185-3p, hsa-miR-18a-3p, hsa-miR-18b-3p, hsa-miR-2115-3p, hsa-miR-219a-2-3p, hsa-miR-26b-3p, hsa-miR-3149, hsa-miR-3153, hsa-miR-3155a, hsa-miR-3166, hsa-miR-324-3p, hsa-miR-365a-3p, hsa-miR-378a-3p, hsa-miR-378b, hsa-miR-378c, hsa-miR-382-3p, hsa-miR-422a, hsa-miR-4259, hsa-miR-4279,
hsa-miR-4330, hsa-miR-452-3p, hsa-miR-484, hsa-miR-545-3p, hsa-miR-548a-3p, hsa-miR-548e-3p, hsa-miR-548f-3p, hsa-miR-548k, hsa-miR-626, hsa-miR-875-3p, hsa-miR-876-3p, hsa-miR-93-3p
